Organism: Homo sapiens
Source: miEAA, miRBase Seed family mature

microRNAs (1):
hsa-miR-1470

microRNA set: CCCUCCG
